Relations of Homo sapiens GABRB3 in MSigDB transcription factor motif sets, through Pathway Commons

GABRB3 has its expression controlled by E2F1; E2F4; RB1; REST; TFDP1; TFDP2.